hsa-miR-522
Homo sapiens, Harmonizome dataset TargetScan Predicted Conserved microRNA Targets

microRNA 522. microRNAs (miRNAs) are short (20-24 nt) non-coding RNAs that are involved in post-transcriptional regulation of gene expression in multicellular organisms by affecting both the stability and translation of mRNAs. miRNAs are transcribed by RNA polymerase II as part of capped and polyadenylated primary transcripts (pri-miRNAs) that can be either protein-coding or non-coding. The primary transcript is cleaved by the Drosha ribonuclease III enzyme to produce an approximately 70-nt stem-loop precursor miRNA (pre-miRNA), which is further cleaved by the cytoplasmic Dicer ribonuclease to generate the mature miRNA and antisense miRNA star (miRNA*) products. The mature miRNA is incorporated into a RNA-induced silencing complex (RISC), which recognizes target mRNAs through imperfect base pairing with the miRNA and most commonly results in translational inhibition or destabilization of the target mRNA. The RefSeq represents the predicted microRNA stem-loop. [provided by RefSeq, Sep 2009] (NCBI Entrez Gene Database, 574495)

Link: http://www.targetscan.org/cgi-bin/targetscan/vert_70/targetscan.cgi?mirg=hsa-miR-522
Set type: microRNA
Association: target gene-microRNA associations predicted using conserved miRNA seed sequences
Measurement: association by computational motif search

Genes (391):
HNRNPLL, IL1RAP, CYP20A1, RAPGEF6, ABCB5, SPRY3, HHAT, HORMAD1, CCDC186, EIF2A, TTN, HNRNPUL2, KMT2C, UBTD2, DNAJC25, DOCK7, TMEM167A, PTPN11, RAP2A, ZC3H7A, NHLRC1, SEMA5A, FST, SLC12A6, BRCA1,
GAB2, TNRC6B, PRPF39, SNAP91, NEUROD1, RSU1, F5, CSNK1A1L, CLK4, PTGR1, RMDN1, YWHAQ, DIMT1, USP8, CSDE1, RBL2, KCNA1, VBP1, TBC1D8, PHAX, KLHL31, KAT6B, TMED7, FLRT3, FAM114A1,
HNRNPM, RBMX, GPKOW, ZNF182, CSNK1A1, ANO1, ABCD4, H2AZ2, CADM1, SIPA1L2, MTMR12, KIF23, SRI, TLX1, RNF125, GIGYF2, CATSPERT, FOXP2, SLC1A3, DCANP1, ZCCHC8, CHCHD1, GRM5, CAMTA1, ZNRF3,
TENT4B, MSL1, CELF5, DOCK3, IDH3A, C11orf58, ZKSCAN7, ARMCX2, AMMECR1, CASKIN1, CTBP1, MUC7, PPME1, PARM1, CAPRIN1, CDS2, ATXN1L, FZD2, ACAP2, NPAT, NMNAT2, SMARCE1, UBA2, NDUFA8, PFN1,
SRSF12, OTUD3, FANCD2, AQP9, PDAP1, ATP1B1, AKAP1, RTF1, AKAP6, SHMT1, FGF17, DNAJB6, MAL2, JMY, ELAVL1, THUMPD3, JUN, UBFD1, PTGFRN, DGKB, OSBPL6, WDR26, KCNT2, SCAI, RBM47,
ZBTB43, RNF2, TMEM94, LRP1B, PPP4R3B, DYRK2, MYH10, TMEM132A, ARL8A, TRPM8, NBEA, ARFGEF3, EGR3, WDTC1, LCORL, FOXP1, HMGA2, CEBPA, BACH2, SYNCRIP, RBM22, EIF1, MCC, ACSL3, MRTFA,
SCAF11, LMO3, VAPA, NECAB1, ZNF384, TTC9, SLC30A6, SORBS1, NHS, NSD2, EIF4H, JCAD, MAFB, STAC, TPM3, DIDO1, CDV3, TBCE, CNTFR, AFG1L, SNAP25, CCDC89, TOMM20L, AMMECR1L, CBLL1,
GARRE1, MRAS, ENTPD1, LHFPL3, SOX9, CEMIP2, SOCS6, PGRMC2, MTDH, PHF20, SYNC, SPTBN1, BCLAF1, ABCE1, C1D, USP45, TMOD2, MATN3, YWHAZ, MYEF2, PRTG, FHDC1, MBNL3, TRAK1, MYCBP2,
SHC4, PPP2R5C, GRB2, IREB2, GOLGA1, TIGD7, POPDC1, SMARCA5, CNTLN, NFKBIZ, FAM53C, BRAP, EHMT1, TET3, SHOC2, CCT3, NR3C1, PPFIA2, UBE2K, MRC1, HCN1, FIGNL2, CNOT2, IGF1R, MCMBP,
ZC3H12C, GABRB2, EEF1A1, SLC12A5, SPTB, PALM2AKAP2, HACE1, VAX1, TPRG1, CERS2, ZMYM3, STK4, FMR1, SOS1, SDC3, FHIP2A, CCDC88A, BPNT2, UVRAG, UBE2G1, CHAMP1, DENND1A, NFIB, TXLNG, SNRK,
ATG2B, CCNG2, SPSB1, ZBTB6, ELP1, FEM1C, ABHD13, EBF3, IPO9, MED13L, RORA, CLIC4, RBM18, KIT, NAB1, RAB7A, SNX9, RBM14, TBX19, ARHGAP29, UBE2N, STAMBP, CRTAP, ZNF275, ALG9,
POLR3F, HSPE1-MOB4, TSSK1B, MOB4, MICAL3, FAM53B, PPP2R2A, HS2ST1, ZFHX3, GPCPD1, MSRB3, TBC1D25, ZSWIM5, CLVS1, KLF13, TRPM7, KIF1B, MINK1, UBE2L3, LRP8, CCND2, SENP7, CDK17, MEF2C, PCDH17,
ETF1, JPT2, NR4A3, EVI5L, FBXO40, JADE1, HNRNPU, ZNF618, RAVER2, PHIP, TFAP2B, SLC39A9, CBFA2T2, SV2B, TMEM64, RTKN2, LRATD1, DYRK1A, PPP1R12A, MEF2D, DUSP3, KITLG, ETV1, JOSD1, NCOA7,
HMGXB4, GPR26, NAA50, E2F3, CELF2, HMGB3, IRAK3, RPGRIP1L, CACNA2D2, TMEM151B, PPM1A, SPATA18, SENP1, TNRC6C, ARHGAP5, SIK2, IKZF1, SYNPO2, STX11, PLAGL2, ZIC1, GALNT10, RCOR1, MTMR9, ARID2,
PDCD6IP, PPM1E, WIPI2, CASK, NUS1, BCL2, RSBN1, ACVR2B, GATAD2B, GNL3L, HELZ, DCP2, TAFA5, ICA1L, ZNF652, WIPF2, CNOT6L, ATXN7, MCTS1, KIAA0408, LPP, CBX5, TANC2, NEMP1, EDNRA,
DLG2, OCLN, PDPK1, NRP2, SDK2, SCN2B, HNRNPA3, DCLK1, CDHR3, TNPO2, METTL8, QSER1, SRRM4, AMER1, INO80D, IGF2
